Organism: Danio rerio
Source: FishEnrichr library GO Molecular Function 2018
Set type: genes annotated to a Gene Ontology molecular function

Genes (16):
- dbr1 (debranching RNA lariats 1)
- dicer1 (dicer 1, ribonuclease III)
- drosha (drosha ribonuclease III)
- edc3 (enhancer of mRNA decapping 3 homolog (S. cerevisiae))
- elac1 (elaC ribonuclease Z 1)
- fen1 (flap structure-specific endonuclease 1)
- mrpl44 (mitochondrial ribosomal protein L44)
- pop1 (POP1 homolog, ribonuclease P/MRP subunit)
- pop4 (POP4 homolog, ribonuclease P/MRP subunit)
- pop7 (POP7 homolog, ribonuclease P/MRP subunit)
- rnaseh1 (ribonuclease H1)
- rnaseh2a (ribonuclease H2, subunit A)
- rpp21 (ribonuclease P subunit p21)
- rpp30 (ribonuclease P/MRP 30 subunit)
- si:dkeyp-33b5
- zgc:110269 (zgc:110269)

Gene set: endoribonuclease activity, producing 5'-phosphomonoesters (GO:0016891)
